# 5'-3' DNA exonuclease activity

Organism: Canis lupus familiaris
Source: Gene Ontology annotations
Aspect: molecular function
Evidence codes: IBA biological aspect of ancestor; IEA electronic annotation

Catalysis of the sequential cleavage of mononucleotides from a free 5' terminus of a DNA molecule.

Genes annotated directly (6):
- EXO1 (exonuclease 1): enables, IEA; IBA
- DCLRE1C (DNA cross-link repair 1C): enables, IEA
- PLD3 (phospholipase D family member 3): enables, IEA
- DCLRE1A (DNA cross-link repair 1A): enables, IBA; IEA
- PLD4 (phospholipase D family member 4): enables, IEA
- DCLRE1B (DNA cross-link repair 1B): enables, IBA; IEA

Further genes annotated to more specific terms (2):
MGME1 EXO5

Identifier: GO:0035312
Synonyms: 5'-3' exodeoxyribonuclease activity
Parent terms: is a 5'-3' exonuclease activity; is a DNA exonuclease activity, producing 5'-phosphomonoesters
Child terms with annotated genes: single-stranded DNA 5'-3' DNA exonuclease activity (3); double-stranded DNA 5'-3' DNA exonuclease activity (1)
